TG(20:5(5Z,8Z,11Z,14Z,17Z)/18:1(9Z)/22:6(4Z,7Z,10Z,13Z,16Z,19Z))[iso6]
Homo sapiens, Harmonizome dataset HMDB Metabolites of Enzymes

Link: http://www.hmdb.ca/metabolites/HMDB10535
Set type: metabolite
Association: protein-metabolite associations by manual literature curation
Measurement: association by literature curation

Genes (26):
MOGAT2, P4HB, LPL, PNLIPRP2, MOGAT1, MOGAT3, APOC2, LIPF, DGAT2, PNPLA3, PNLIPRP3, PNLIPRP1, GPAT3, LIPE, PNPLA2, LIPC, MTTP, PLIN4, PLB1, CEL, LIPG, DGAT1, CES1, PNPLA4, MGLL,
PNLIP
